Category: Metabolism: amino sugar
Species: Caenorhabditis elegans
Database: WormCat

Genes (14):
chs-1, algn-14, C05D12.3, gfat-1, algn-13, hst-1, T03F6.3, cha-1, chs-2, R04B3.2, gna-2, C05D12.2, gna-1, gfat-2
